Set: PMC9204376-10689 2022 300 MOESM1 ESM.docx-0-ALK ALK
Species: Homo sapiens
Database: Enrichr library Rummagene kinases
Study: PMC9204376
Set type: gene sets mined from supplementary tables of open-access papers
Resource: https://rummagene.com/

Genes (20):
STK11, BRCA1, POT1, EPCAM, SMAD4, PHOX2B, VHL, CTNNA1, NF2, MSH6, SDHAF2, TMEM127, KIT, BAP1, RECQL4, MITF, GPC3, RAD50, CDC73, CDKN1C
